rno-miR-450a-3p
Rattus norvegicus, miRDB v6.0

Method: targets predicted by MirTarget, scored from 50 to 100; a score above 80 is most likely real

Predicted targets, score 80 to 90 (27):
- Asb3 (ankyrin repeat and SOCS box-containing 3)
- Cep290 (centrosomal protein 290)
- Cnot6l (CCR4-NOT transcription complex, subunit 6-like)
- Cxxc4 (CXXC finger protein 4)
- Cyp26a1 (cytochrome P450, family 26, subfamily a, polypeptide 1)
- Gimap4 (GTPase, IMAP family member 4)
- Grid1 (glutamate ionotropic receptor delta type subunit 1)
- Ifi47 (interferon gamma inducible protein 47)
- Lmod2 (leiomodin 2)
- Map4k1 (mitogen activated protein kinase kinase kinase kinase 1)
- Mbd2 (methyl-CpG binding domain protein 2)
- Mrpl35 (mitochondrial ribosomal protein L35)
- Mtbp (MDM2 binding protein)
- Psmc1 (proteasome 26S subunit, ATPase 1)
- Ptn (pleiotrophin)
- Rbm14 (RNA binding motif protein 14)
- Smc3 (structural maintenance of chromosomes 3)
- Sostdc1 (sclerostin domain containing 1)
- Stc1 (stanniocalcin 1)
- Stk16 (serine/threonine kinase 16)
- Tcf4 (transcription factor 4)
- Twf1 (twinfilin actin-binding protein 1)
- Uba1 (ubiquitin-like modifier activating enzyme 1)
- Wfdc3 (WAP four-disulfide core domain 3)
- Yipf5 (Yip1 domain family, member 5)
- Ywhaq (tyrosine 3-monooxygenase/tryptophan 5-monooxygenase activation protein, theta)
- Zmat2 (zinc finger, matrin type 2)

Predicted targets, score 90 to 100 (12):
Phospho2, Klra17, Msx2, Cldn2, Ctnna1, Aplp1, Thyn1, Ap2m1, Mboat7, Ccn3, Hspb6, Zmynd11

Transcript models since retired from RefSeq, score 80 or more (1):
NM_001313940
